Organism: Homo sapiens
Source: DIANA-TarBase v9

Targets supported by HITS-CLIP (20):
- ACACA (acetyl-CoA carboxylase alpha)
- AGPAT5 (1-acylglycerol-3-phosphate O-acyltransferase 5)
- APLP1 (amyloid beta precursor like protein 1)
- ATXN1L (ataxin 1 like)
- CENPO (centromere protein O)
- CNOT6 (CCR4-NOT transcription complex subunit 6)
- EEF2K (eukaryotic elongation factor 2 kinase)
- HMGXB4 (HMG-box containing 4)
- PCNX3 (pecanex 3)
- PDIA3 (protein disulfide isomerase family A member 3)
- RMP24 (ribonuclease MRP subunit p24)
- SLCO5A1 (solute carrier organic anion transporter family member 5A1)
- SPCS3 (signal peptidase complex subunit 3)
- TIAL1 (TIA1 cytotoxic granule associated RNA binding protein like 1)
- TMED2 (transmembrane p24 trafficking protein 2)
- TYMS (thymidylate synthetase)
- UGCG (UDP-glucose ceramide glucosyltransferase)
- VLDLR (very low density lipoprotein receptor)
- YTHDF2 (YTH N6-methyladenosine RNA binding protein F2)
- ZBTB16 (zinc finger and BTB domain containing 16)

microRNA: hsa-miR-676-3p
